GO term: histone locus body
Species: Sus scrofa
Database: Gene Ontology annotations
Description: A nuclear body associated with the histone gene locus that is thought to contain all of the factors necessary for histone mRNA transcription and pre-mRNA processing. In Drosophila, U7 snRNP is located in the histone locus body rather than the distinct Cajal body.
Identifier: GO:0035363
Synonyms: HLB
Parent terms: is a nuclear ribonucleoprotein granule
Aspect: cellular component
Evidence codes: IEA electronic annotation

Genes annotated directly (1):
- CRAMP1 (cramped chromatin regulator homolog 1): is active in, IEA

Genes annotated directly: located in, IEA (4):
ELL ICE1 ICE2 ZC3H8
